328 min post first-cleavage Ce
Caenorhabditis elegans, WormBase development annotations

The time period encompassing the 328th minute post first cleavage at 20 Centigrade with respect to Sulston's lineage tree.

Identifier: WBls:0000439
Parent terms: is a occurrent; is a C. elegans life stage occurring during enclosing embryo; part of enclosing embryo Ce

Genes expressed at this stage: WBPaper00040986 (66):
alr-1, ama-1, attf-4, C25D7.10, C50F7.5, cdc-5L, ceh-16, ceh-21, ceh-41, ceh-43, ceh-6, cep-1, cnd-1, dhhc-10, die-1, dsl-1, egl-27, egl-5, elt-1, elt-6, eor-1, F16B12.6, F21D5.9, fkh-4, gadr-1,
ges-1, glp-1, lin-26, lin-32, lin-39, lsy-27, mab-5, madf-10, mir-57, mnm-2, moe-3, myrf-2, nfyb-1, nhr-171, nhr-23, nhr-25, nhr-49, nhr-68, nhr-69, pal-1, pbrm-1, pgp-3, pha-4, R144.3, rad-54.L2,
rbm-26, saeg-2, sdz-28, sma-9, sup-37, swsn-7, T22C8.3, tbx-11, tbx-8, tbx-9, tlp-1, tps-2, ttx-3, unc-130, vab-7, zip-8
